diarrhea
Homo sapiens, Alliance of Genome Resources disease annotations

A gastrointestinal system disease described as the condition of having frequent loose or liquid bowel movements. Acute diarrhea is a common cause of death in developing countries and the second most common cause of infant deaths worldwide. The loss of fluids through diarrhea can cause severe dehydration which is one cause of death in diarrhea sufferers. Along with water, sufferers also lose dangerous amounts of important salts, electrolytes, and other nutrients. There are at least four types of diarrhea: secretory diarrhea, osmotic diarrhea, motility-related diarrhea, and inflammatory diarrhea.

Identifier: DOID:13250
Synonyms: diarrheas; diarrhoea
Parent terms: is a gastrointestinal system disease; is a Digestive Signs and Symptoms
Child terms with annotated genes: secretory diarrhea (6); congenital diarrhea (18); glucose-galactose malabsorption (1); functional diarrhea (1); Infantile Diarrhea (4)
Evidence codes: IAGP association of genotype and phenotype; IEA electronic annotation; IMP mutant phenotype

Associated genes (5):
- NFKBIA (NFKB inhibitor alpha): implicated, IMP PMID:20008138
- SLC26A3 (solute carrier family 26 member 3): implicated, IAGP PMID:8896562
- MME (membrane metalloendopeptidase): implicated via orthology, IEA based on Mme (Rno)
- FUT2 (fucosyltransferase 2 (H blood group)): implicated, IAGP PMID:30376117
- LCT (lactase): implicated via orthology, IEA based on Lct (Rno)

Associated genes: implicated, IAGP (4):
- AGR2 (anterior gradient 2, protein disulphide isomerase family member)
- SLC10A2 (solute carrier family 10 member 2)
- SLC51B (SLC51 subunit beta)
- TREH (trehalase)

Further genes annotated to more specific terms (23):
CDC42 MON1A SKIC3 NEUROG3 FOXP3 SKIC2 ACSL5 PERCC1 EPCAM MYO1A WNT2B SLC5A1 MYO5A DOCK8 GRWD1 GUCY2C STX3 MYO5B DGAT1 PLVAP SPINT2 SLC9A3 FOS
